# Renal sclerosis with hypertension

Organism: Homo sapiens
Source: DisGeNET, all sources
Class: Disease or Syndrome

Score 0.1 to 0.3 (1):
- ACE (angiotensin I converting enzyme)

Score below 0.1, mostly text-mined (28):
APOL1, MYH9, ADRB1, GRK4, MTHFR, MIR192, ACTN4, ADRA1A, ADRA2B, AGT, ALB, BMP7, BRS3, CDKN2A, CYP4A11, EDNRA, GPR42, IL11, MPO, SORD, SSTR4, LPAR2, CXCR6, DIANPH, RNLS,
ACKR3, ACE2, MIR214

UMLS: C0264657
